Organism: Homo sapiens
Source: Harmonizome dataset Pathway Commons Protein-Protein Interactions
Set type: interacting protein
Association: protein-protein associations from low-throughput or high-throughput protein-protein interaction data
Measurement: association by data aggregation

Genes (12):
- ABCC2 (ATP binding cassette subfamily C member 2)
- ADSS1 (adenylosuccinate synthase 1)
- E2F1 (E2F transcription factor 1)
- ELAVL1 (ELAV like RNA binding protein 1)
- FANCA (FA complementation group A)
- FANCC (FA complementation group C)
- KHDRBS1 (KH RNA binding domain containing, signal transduction associated 1)
- MAX (MYC associated transcriptional regulator X)
- MYC (MYC proto-oncogene, bHLH transcription factor)
- OAZ2 (ornithine decarboxylase antizyme 2)
- TAF1 (TATA-box binding protein associated factor 1)
- UBC (ubiquitin C)

Gene list: AZIN1
antizyme inhibitor 1. The protein encoded by this gene belongs to the antizyme inhibitor family, which plays a role in cell growth and proliferation by maintaining polyamine homeostasis within the cell. Antizyme inhibitors are homologs of ornithine decarboxylase (ODC, the key enzyme in polyamine biosynthesis) that have lost the ability to decarboxylase ornithine; however, retain the ability to bind to antizymes. Antizymes negatively regulate intracellular polyamine levels by binding to ODC and targeting it for degradation, as well as by inhibiting polyamine uptake. Antizyme inhibitors function as positive regulators of polyamine levels by sequestering antizymes and neutralizing their effect. This gene encodes antizyme inhibitor 1, the first member of this gene family that is ubiquitously expressed, and is localized in the nucleus and cytoplasm. Overexpression of antizyme inhibitor 1 gene has been associated with increased proliferation, cellular transformation and tumorigenesis. Gene knockout studies showed that homozygous mutant mice lacking functional antizyme inhibitor 1 gene died at birth with abnormal liver morphology. RNA editing of this gene, predominantly in the liver tissue, has been linked to the progression of hepatocellular carcinoma. Alternatively spliced transcript variants have been described for this gene. [provided by RefSeq, Sep 2014] (NCBI Entrez Gene Database, 51582)
Link: http://www.ncbi.nlm.nih.gov/gene/51582
